Organism: Drosophila melanogaster
Source: GTRD 18.06
Method: at least one ChIP-seq meta-cluster of the factor in the promoter, -1000 to +100 bp from the transcription start site

Bound genes (140):
- Alg3 (ALG3, alpha-1,3- mannosyltransferase)
- Ama (Amalgam)
- Apoltp (Apolipoprotein lipid transfer particle)
- Arts (Artemis)
- asRNA:CR44069 (antisense RNA:CR44069)
- asRNA:CR44192 (antisense RNA:CR44192)
- asRNA:CR44512 (antisense RNA:CR44512)
- asRNA:CR45305 (antisense RNA:CR45305)
- asRNA:CR45384 (antisense RNA:CR45384)
- asRNA:CR46005 (antisense RNA:CR46005)
- bgcn (benign gonial cell neoplasm)
- bru2 (bruno 2)
- Btk (Bruton tyrosine kinase)
- bves (bves)
- CG11257 (uncharacterized protein)
- CG11309 (uncharacterized protein)
- CG11771 (uncharacterized protein)
- CG12926 (uncharacterized protein)
- CG13248 (uncharacterized protein)
- CG13255 (uncharacterized protein)
- CG13390 (uncharacterized protein)
- CG13531 (uncharacterized protein)
- CG13829 (uncharacterized protein)
- CG14100 (uncharacterized protein)
- CG14762 (uncharacterized protein)
- CG14965 (uncharacterized protein)
- CG15534 (uncharacterized protein)
- CG1635 (uncharacterized protein)
- CG17294 (uncharacterized protein)
- CG1824 (uncharacterized protein)
- CG3009 (uncharacterized protein)
- CG31886 (uncharacterized protein)
- CG3437 (uncharacterized protein)
- CG3552 (uncharacterized protein)
- CG3626 (uncharacterized protein)
- CG3698 (uncharacterized protein)
- CG3909 (uncharacterized protein)
- CG43293 (uncharacterized protein)
- CG4586 (uncharacterized protein)
- CG4927 (uncharacterized protein)
- CG5335 (uncharacterized protein)
- CG5535 (uncharacterized protein)
- CG5541 (uncharacterized protein)
- CG5973 (uncharacterized protein)
- CG6785 (uncharacterized protein)
- CG7601 (uncharacterized protein)
- CG7632 (uncharacterized protein)
- CG8079 (uncharacterized protein)
- CIA30 (Complex I intermediate-associated protein, 30 kDa)
- cpo (couch potato)
- CR18217 (pseudo)
- D19B (D19B)
- dnc (dunce)
- Drip (drip)
- dx (deltex)
- E23 (Early gene at 23)
- Eaf6 (Esa1-associated factor 6)
- eIF1 (eukaryotic translation initiation factor 1)
- eIF2Bbeta (eukaryotic translation initiation factor 2B subunit beta)
- Epac (Exchange protein directly activated by cAMP)
- ey (eyeless)
- Fkbp59 (FK506-binding protein 59kD)
- fkh (fork head)
- Gapdh2 (Glyceraldehyde 3 phosphate dehydrogenase 2)
- goe (gone early)
- Gprk2 (G protein-coupled receptor kinase 2)
- GstE1 (Glutathione S transferase E1)
- GstE10 (Glutathione S transferase E10)
- HHEX (Hematopoietically expressed homeobox)
- Hsp27 (Heat shock protein 27)
- Hsp83 (Heat shock protein 83)
- Hyccin (hyccin)
- jp (junctophilin)
- l(1)G0320 (lethal (1) G0320)
- lace (lace)
- Lmpt (Limpet)
- lncRNA:CR31044 (long non-coding RNA::CR31044)
- lncRNA:CR31840 (long non-coding RNA:CR31840)
- lncRNA:CR42794 (long non-coding RNA:CR42794)
- lncRNA:CR43126 (long non-coding RNA:CR43126)
- lncRNA:CR43314 (long non-coding RNA::CR43314)
- lncRNA:CR44865 (long non-coding RNA:CR44865)
- lncRNA:CR45593 (long non-coding RNA:CR45593)
- lute (lute)
- Mad (Mothers against dpp)
- mbc (myoblast city)
- MFS10 (Major Facilitator Superfamily Transporter 10)
- Mical (Molecule interacting with CasL)
- mir-303 (mir-303 stem loop)
- mir-4981 (mir-4981 stem loop)
- mir-9378 (mir-9378 stem loop)
- mir-982 (mir-982 stem loop)
- Mitofilin (mitofilin)
- mRpL35 (mitochondrial ribosomal protein L35)
- mRpL41 (mitochondrial ribosomal protein L41)
- mts (microtubule star)
- myo (myoglianin)
- Nup98-96 (Nucleoporin 98-96kD)
- org-1 (optomotor-blind-related-gene-1)
- otk2 (off-track2)
- papi (papi)
- PNPase (Polynucleotide phosphorylase)
- Ppt2 (Palmitoyl-protein Thioesterase 2)
- prage (prage)
- Rack1 (Receptor of activated protein kinase C 1)
- Rdh1 (Retinol dehydrogenase 1)
- Regnase-1 (Regnase 1)
- RpL23 (Ribosomal protein L23)
- RpL27 (Ribosomal protein L27)
- RpL28 (Ribosomal protein L28)
- RpL37A (Ribosomal protein L37A)
- RpL7A (Ribosomal protein L7A)
- RpS10b (Ribosomal protein S10b)
- RpS15 (Ribosomal protein S15)
- RpS28b (Ribosomal protein S28b)
- RpS4 (Ribosomal protein S4)
- Sce (Sex combs extra)
- Scsalpha1 (Succinyl-coenzyme A synthetase alpha subunit 1)
- Sec16 (Secretory 16)
- Setd3 (SET domain containing 3)
- sick (sickie)
- snoRNA:Or-CD11a (ncRNA)
- snoRNA:Or-CD11b (ncRNA)
- snoRNA:Or-CD11c (ncRNA)
- snoRNA:Psi28S-3327a (ncRNA)
- sp3 (spermathreecae)
- Spn (Spinophilin)
- sprt (sprite)
- Stt3A (Catalytic subunit 3A of the oligosaccharyltransferase complex)
- Ten-a (Tenascin accessory)
- Toll-7 (Toll-7)
- tRNA:Phe-GAA-1-3 (transfer RNA:Phenylalanine-GAA 1-3)
- tRNA:Ser-TGA-1-1 (transfer RNA:Serine-TGA 1-1)
- tRNA:Ser-TGA-2-1 (transfer RNA:Serine-TGA 2-1)
- tzn (tenzing norgay)
- Ugalt (UDP-galactose transporter)
- Ugt35A1 (UDP-glycosyltransferase family 35 member A1)
- vir-1 (virus-induced RNA 1)
- Wdr62 (WD repeat domain 62)
- yps (ypsilon schachtel)

Factor: Vsx1 (Visual system homeobox 1)
